MFF (Homo sapiens): relations recorded in MSigDB transcription factor motif sets

MFF has its expression controlled by ESRRA; GATA2; GATA3; LMO2; NF1.